HMGA1 (high mobility group AT-hook 1)
Homo sapiens, TransmiR v3, literature

Activated microRNAs (7):
- hsa-mir-222: Caski;Siha;HEK-293T, ChIP, Luciferase reporter assay; PMID 21656127, 29789601
- hsa-mir-29a: PMID 19169275
- hsa-mir-671: 786-O;CAKI-1, ChIP; PMID 31686521
- hsa-mir-331: PMID 19169275
- hsa-mir-196a-2: feedback loop; PMID 19169275
- hsa-mir-101-2: PMID 19169275
- hsa-mir-221: Caski;Siha;HEK-293T, ChIP, Luciferase reporter assay; PMID 29789601
